Organism: Mus musculus
Source: miEAA, GO Annotations indirect mature

microRNAs (44):
mmu-let-7b-5p, mmu-miR-129-5p, mmu-miR-136-5p, mmu-miR-149-5p, mmu-miR-15a-5p, mmu-miR-15b-5p, mmu-miR-16-5p, mmu-miR-17-5p, mmu-miR-181a-5p, mmu-miR-1906, mmu-miR-1907, mmu-miR-195a-5p, mmu-miR-1971, mmu-miR-1981-5p, mmu-miR-19b-3p, mmu-miR-223-3p, mmu-miR-24-3p, mmu-miR-26a-5p, mmu-miR-297a-5p, mmu-miR-301b-3p, mmu-miR-3092-3p, mmu-miR-3110-5p, mmu-miR-322-5p, mmu-miR-324-3p, mmu-miR-335-3p,
mmu-miR-340-5p, mmu-miR-34b-5p, mmu-miR-362-5p, mmu-miR-375-3p, mmu-miR-425-5p, mmu-miR-466d-5p, mmu-miR-466i-5p, mmu-miR-466k, mmu-miR-466l-5p, mmu-miR-466n-5p, mmu-miR-497a-5p, mmu-miR-5125, mmu-miR-541-5p, mmu-miR-669b-5p, mmu-miR-669d-5p, mmu-miR-696, mmu-miR-758-3p, mmu-miR-7b-5p, mmu-miR-9-5p

microRNA set: negative regulation of endocytosis (GO:0045806)
